Staphylococcus aureus subsp. aureus Mu50: curated Gene Ontology annotations
Source: UniProt-GOA
Evidence codes: EXP inferred from experiment; IC inferred by curator; IDA direct assay; IEP expression pattern; IMP mutant phenotype; IPI physical interaction; ISS sequence or structural similarity

D-amino acid catabolic process (biological process, GO:0019478)
- dat (D-alanine aminotransferase): involved in, ISS

L-lysine biosynthetic process (biological process, GO:0009085)
- dapE (Succinyl-diaminopimelate desuccinylase): involved in, ISS

L-threonine metabolic process (biological process, GO:0006566)
- ilvA (L-threonine dehydratase biosynthetic IlvA): involved in, ISS

amino acid metabolic process (biological process, GO:0006520)
- gluD (NAD-specific glutamate dehydrogenase): involved in, ISS

cell redox homeostasis (biological process, GO:0045454)
- SAV1428 (Bacilliredoxin SAV1428): involved in, ISS
- SAV1514 (Bacilliredoxin SAV1514): involved in, ISS

cellular response to antibiotic (biological process, GO:0071236)
- vraC (Transcriptional regulator VraC): involved in, IEP PMID:33948657; involved in, IEP PMID:10708580; involved in, IMP PMID:33948657
- vraP (Transcriptional regulator VraP): involved in, IMP PMID:33948657

glycerol metabolic process (biological process, GO:0006071)
- glpK (Glycerol kinase): involved in, ISS

obsolete D-amino acid biosynthetic process (biological process, GO:0046437)
- dat: involved in, ISS

peptidoglycan catabolic process (biological process, GO:0009253)
- isaA (Probable transglycosylase IsaA): involved in, IDA PMID:33948657
- lytM (Glycyl-glycine endopeptidase LytM): involved in, IDA PMID:33948657
- sceD (Probable transglycosylase SceD): involved in, IDA PMID:33948657

positive regulation of DNA-templated transcription (biological process, GO:0045893)
- vraP: involved in, IMP PMID:33948657

positive regulation of transcription by RNA polymerase II (biological process, GO:0045944)
- vraC: involved in, IMP PMID:33948657

propionate catabolic process (biological process, GO:0019543)
- acnA (Aconitate hydratase A): involved in, ISS

protein de-ADP-ribosylation (biological process, GO:0051725)
- SAV0325 (Protein-ADP-ribose hydrolase): involved in, IDA PMID:26166706

protein deacetylation (biological process, GO:0006476)
- cobB (NAD-dependent protein deacetylase): involved in, IDA PMID:26166706

protein lipoylation (biological process, GO:0009249)
- SAV0327 (Lipoate--protein ligase 2): involved in, IDA PMID:26166706
- SAV1028 (Lipoate--protein ligase 1): involved in, IDA PMID:26166706

symbiont-mediated evasion of host immune response (biological process, GO:0042783)
- eapH2 (Serine protease inhibitor EapH2): involved in, IDA PMID:25161283; involved in, IDA PMID:26418545; involved in, IDA PMID:29114958
- eap (Serine protease inhibitor Eap): involved in, IDA PMID:25161283; involved in, IDA PMID:39098536; involved in, IDA PMID:36736422
- eapH1 (Serine protease inhibitor EapH1): involved in, IDA PMID:29114958; involved in, IDA PMID:31622584; involved in, IDA PMID:25161283

tricarboxylic acid cycle (biological process, GO:0006099)
- acnA: involved in, ISS

cell septum (cellular component, GO:0030428)
- lyrA (Lysostaphin resistance protein A): located in, ISS

cytoplasm (cellular component, GO:0005737)
- esaB (Type VII secretion system accessory factor EsaB): located in, ISS
- glnA (Glutamine synthetase): located in, ISS
- ahpC (Alkyl hydroperoxide reductase C): located in, ISS
- dnaN (Beta sliding clamp): located in, ISS
- pflB (Formate acetyltransferase): located in, ISS

extracellular region (cellular component, GO:0005576)
- ptpA (Low molecular weight protein-tyrosine-phosphatase PtpA): located in, ISS
- sspP (Staphopain A): located in, ISS
- sbi (Immunoglobulin-binding protein Sbi): located in, ISS
- fib (Fibrinogen-binding protein): located in, ISS
- esxC (Type VII secretion system extracellular protein C): located in, ISS
- esxB (Type VII secretion system extracellular protein B): located in, ISS
- esxA (Type VII secretion system extracellular protein A): located in, ISS

membrane raft (cellular component, GO:0045121)
- kdpC2 (Potassium-transporting ATPase KdpC subunit 2): located in, EXP PMID:20713508

plasma membrane (cellular component, GO:0005886)
- essC (Type VII secretion system protein EssC): located in, ISS
- lyrA: located in, ISS
- ltaA (Proton-coupled antiporter flippase LtaA): located in, ISS
- lacE (PTS system lactose-specific EIICB component): located in, ISS
- essA (ESAT-6 secretion machinery protein EssA): located in, ISS
- essB (Type VII secretion system protein EssB): located in, ISS
- esaA (Type VII secretion system accessory factor EsaA): located in, ISS
- SAV0941 (Type II NADH:quinone oxidoreductase): located in, ISS
- sbi: located in, ISS
- kdpC2: located in, EXP PMID:20713508

(S)-2-(5-amino-1-(5-phospho-D-ribosyl)imidazole-4-carboxamido) succinate lyase (fumarate-forming) activity (molecular function, GO:0070626)
- purB (Adenylosuccinate lyase): enables, ISS

2-methylisocitrate dehydratase activity (molecular function, GO:0047456)
- acnA: enables, ISS

3'-5' DNA helicase activity (molecular function, GO:0043138)
- recG (ATP-dependent DNA helicase RecG): enables, ISS

3-oxoacyl-[acyl-carrier-protein] synthase activity (molecular function, GO:0004315)
- fabF (3-oxoacyl-[acyl-carrier-protein] synthase 2): enables, ISS

4 iron, 4 sulfur cluster binding (molecular function, GO:0051539)
- acnA: enables, ISS

4,4'-diapophytoene desaturase (4,4'-diaponeurosporene-forming) activity (molecular function, GO:0102223)
- crtN (4,4'-diapophytoene desaturase (4,4'-diaponeurosporene-forming)): enables, ISS

ABC-type nickel transporter activity (molecular function, GO:0015413)
- nikE (Nickel import system ATP-binding protein NikE): enables, ISS
- nikD (Nickel import system ATP-binding protein NikD): enables, ISS

ATP hydrolysis activity (molecular function, GO:0016887)
- recG: enables, ISS

ATP-dependent diacylglycerol kinase activity (molecular function, GO:0004143)
- dagK (Diacylglycerol kinase): enables, ISS

D-alanine:2-oxoglutarate transaminase activity (molecular function, GO:0047810)
- dat: enables, ISS

DNA-binding transcription activator activity, RNA polymerase II-specific (molecular function, GO:0001228)
- vraC: enables, IDA PMID:33948657

L-glutamate dehydrogenase (NAD+) activity (molecular function, GO:0004352)
- gluD: enables, ISS

N6-(1,2-dicarboxyethyl)AMP AMP-lyase (fumarate-forming) activity (molecular function, GO:0004018)
- purB: enables, ISS

NAD binding (molecular function, GO:0051287)
- gapA2 (Glyceraldehyde-3-phosphate dehydrogenase 2): enables, ISS
- gapA1 (Glyceraldehyde-3-phosphate dehydrogenase 1): enables, ISS

NAD+-protein mono-ADP-ribosyltransferase activity (molecular function, GO:1990404)
- SAV0326 (Protein ADP-ribosyltransferase): enables, IDA PMID:26166706

NAD+-protein-aspartate ADP-ribosyltransferase activity (molecular function, GO:0140806)
- SAV0326: enables, EXP PMID:26166706

NAD-dependent protein lysine deacetylase activity (molecular function, GO:0034979)
- cobB: enables, IDA PMID:26166706

NADH dehydrogenase (quinone) (non-electrogenic) activity (molecular function, GO:0050136)
- SAV0941: enables, ISS

NADH-dependent peroxiredoxin activity (molecular function, GO:0102039)
- ahpC: enables, ISS

S-methyl-5-thioadenosine phosphorylase activity (molecular function, GO:0017061)
- pgeF (Peptidoglycan editing factor PgeF): enables, ISS

aconitate hydratase activity (molecular function, GO:0003994)
- acnA: enables, ISS

acyltransferase activity, transferring groups other than amino-acyl groups (molecular function, GO:0016747)
- SAV1054 (Putative acetyltransferase SAV1054): enables, ISS

adenosine deaminase activity (molecular function, GO:0004000)
- pgeF: enables, ISS

arginase activity (molecular function, GO:0004053)
- arg (Arginase): enables, ISS

dihydrolipoyllysine-residue succinyltransferase activity (molecular function, GO:0004149)
- odhB (Dihydrolipoyllysine-residue succinyltransferase component of 2-oxoglutarate dehydrogenase complex): enables, ISS

formate C-acetyltransferase activity (molecular function, GO:0008861)
- pflB: enables, ISS

glutamine synthetase activity (molecular function, GO:0004356)
- glnA: enables, ISS

glyceraldehyde-3-phosphate dehydrogenase (NAD+) (phosphorylating) activity (molecular function, GO:0004365)
- gapA2: enables, ISS
- gapA1: enables, ISS

glycerol kinase activity (molecular function, GO:0004370)
- glpK: enables, ISS

glycine-tRNA ligase activity (molecular function, GO:0004820)
- glyQS (Glycine--tRNA ligase): enables, ISS

guanine phosphoribosyltransferase activity (molecular function, GO:0052657)
- hpt (Hypoxanthine-guanine phosphoribosyltransferase): enables, ISS

hydrolase activity, acting on glycosyl bonds (molecular function, GO:0016798)
- isaA: enables, IC PMID:33948657
- tarS (Poly(ribitol-phosphate) beta-N-acetylglucosaminyltransferase TarS): enables, IMP PMID:27973583

hydrolase activity, hydrolyzing O-glycosyl compounds (molecular function, GO:0004553)
- SAV0325: enables, IDA PMID:26166706

hypoxanthine phosphoribosyltransferase activity (molecular function, GO:0004422)
- hpt: enables, ISS

identical protein binding (molecular function, GO:0042802)
- pycA (Pyruvate carboxylase): enables, IPI with UniProtKB:A0A0H3JRU9 PMID:18297087; enables, IPI with UniProtKB:A0A0H3JRU9 PMID:19523900; enables, IPI with UniProtKB:A0A0H3JRU9 PMID:20947019

isocitrate dehydrogenase (NADP+) activity (molecular function, GO:0004450)
- icd (Isocitrate dehydrogenase [NADP]): enables, ISS

lipoate-protein ligase activity (molecular function, GO:0016979)
- SAV0327: enables, IDA PMID:26166706
- SAV1028: enables, IDA PMID:26166706

mRNA 3'-UTR binding (molecular function, GO:0003730)
- acnA: enables, ISS

mRNA binding (molecular function, GO:0003729)
- acnA: enables, ISS

manganese ion binding (molecular function, GO:0030145)
- SAV1751 (Mn(2+)-dependent dipeptidase SAV1751): enables, ISS

metallodipeptidase activity (molecular function, GO:0070573)
- SAV1751: enables, ISS

phosphatidate cytidylyltransferase activity (molecular function, GO:0004605)
- cdsA (Phosphatidate cytidylyltransferase): enables, ISS

phosphoenolpyruvate-protein phosphotransferase activity (molecular function, GO:0008965)
- ptsI (Phosphoenolpyruvate-protein phosphotransferase): enables, ISS

proline:sodium symporter activity (molecular function, GO:0005298)
- putP (Sodium/proline symporter): enables, ISS

protein binding (molecular function, GO:0005515)
- hlgA (Gamma-hemolysin component A): enables, IPI with UniProtKB:A0A0H3JX61 PMID:21969538
- vraC: enables, IPI with UniProtKB:A0A0H3JQ61 PMID:33948657
- vraP: enables, IPI with UniProtKB:Q7A2W8 PMID:33948657
- hlgB (Leukocidin/Hemolysin toxin domain-containing protein): enables, IPI with UniProtKB:P0A071 PMID:21969538
- sdrE (Serine-aspartate repeat-containing protein E): enables, IPI with UniProtKB:P08603 PMID:28258151

protein dimerization activity (molecular function, GO:0046983)
- glyQS: enables, ISS

protein histidine kinase activity (molecular function, GO:0004673)
- lytS (Sensor histidine kinase/phosphatase LytS): enables, EXP PMID:27127614
- vraS (Sensor protein VraS): enables, ISS
- walK (Sensor protein kinase WalK): enables, ISS

protein tyrosine phosphatase activity (molecular function, GO:0004725)
- ptpA: enables, ISS

pyridoxal phosphate binding (molecular function, GO:0030170)
- dat: enables, ISS

pyruvate carboxylase activity (molecular function, GO:0004736)
- pycA: enables, EXP PMID:23286247; enables, EXP PMID:19523900

sequence-specific DNA binding (molecular function, GO:0043565)
- vraP: enables, IMP PMID:33948657

serine-type endopeptidase inhibitor activity (molecular function, GO:0004867)
- eapH2: enables, IDA (has input UniProtKB:P08311; part of symbiont-mediated evasion of host immune response) PMID:25161283; enables, IDA (has input UniProtKB:P08311; part of symbiont-mediated evasion of host immune response) PMID:26418545; enables, IDA (has input UniProtKB:P08246; part of symbiont-mediated evasion of host immune response) PMID:31622584
- eap: enables, IDA (has input UniProtKB:P08311; part of symbiont-mediated evasion of host immune response) PMID:25161283; enables, IDA (has input UniProtKB:P08246; part of symbiont-mediated evasion of host immune response) PMID:39098536; enables, IDA (has input UniProtKB:P08246; part of symbiont-mediated evasion of host immune response) PMID:36736422
- eapH1: enables, IDA (has input UniProtKB:P08246; part of symbiont-mediated evasion of host immune response) PMID:25161283; enables, IDA (has input UniProtKB:P08246; part of symbiont-mediated evasion of host immune response) PMID:26418545; enables, IDA (has input UniProtKB:P08246; part of symbiont-mediated evasion of host immune response) PMID:32303641

succinyl-diaminopimelate desuccinylase activity (molecular function, GO:0009014)
- dapE: enables, ISS

superoxide dismutase activity (molecular function, GO:0004784)
- sodA (Superoxide dismutase [Mn/Fe] 1): enables, ISS
- sodM (Superoxide dismutase [Mn/Fe] 2): enables, ISS

tRNA dihydrouridine synthase activity (molecular function, GO:0017150)
- dus (Probable tRNA-dihydrouridine synthase): enables, ISS

thiaminase activity (molecular function, GO:0050334)
- tenA (Aminopyrimidine aminohydrolase): enables, ISS

type I site-specific deoxyribonuclease activity (molecular function, GO:0009035)
- hsdR (Type I restriction enzyme SauMu50ORF195P endonuclease subunit): enables, ISS

zinc ion binding (molecular function, GO:0008270)
- SAV1751: NOT enables, ISS
- dapE: enables, ISS
